Organism: Mus musculus
Source: DIANA-TarBase v9

Targets supported by HITS-CLIP (5):
Hycc2 Papola Pbrm1 Zfp292 Tnrc6a

microRNA: mmu-miR-6993-5p
